# adaptive immune response

Organism: Mus musculus
Source: Gene Ontology annotations
Aspect: biological process
Evidence codes: IBA biological aspect of ancestor; IDA direct assay; IEA electronic annotation; IMP mutant phenotype; ISO sequence orthology; ISS sequence or structural similarity; NAS non-traceable author statement

An immune response mediated by cells expressing specific receptors for antigens produced through a somatic diversification process, and allowing for an enhanced secondary response to subsequent exposures to the same antigen (immunological memory).

Genes annotated directly (29):
- Cd7 (CD7 antigen): involved in, IEA
- Trex1 (three prime repair exonuclease 1): acts upstream of or within, IMP PMID:25848017
- Rtkn2 (rhotekin 2): involved in, ISS; ISO
- Ifng (interferon gamma): acts upstream of or within, IDA PMID:17277142 | involved in, IBA
- Il1rl2 (interleukin 1 receptor-like 2): acts upstream of or within, IMP PMID:33087566
- Jchain (immunoglobulin joining chain): involved in, IEA; ISO
- Jam3 (junction adhesion molecule 3): acts upstream of or within, IMP PMID:19342649
- Cx3cr1 (C-X3-C motif chemokine receptor 1): involved in, IMP PMID:29326275
- Ifnb1 (interferon beta 1, fibroblast): acts upstream of or within, IDA PMID:17277142 | involved in, IBA
- Rag1 (recombination activating 1): acts upstream of or within, IMP PMID:22801499 | involved in, IBA
- Ripk2 (receptor (TNFRSF)-interacting serine-threonine kinase 2): involved in, IMP PMID:21469090
- Itk (IL2 inducible T cell kinase): involved in, IMP PMID:10213685; IBA
- Tsc1 (TSC complex subunit 1): acts upstream of or within, IMP PMID:25271321
- Kcnj8 (potassium inwardly-rectifying channel, subfamily J, member 8): acts upstream of or within, IMP PMID:17077304
- Clec4d (C-type lectin domain family 4, member d): acts upstream of or within, IMP PMID:23602766
- Cd8b1 (CD8 subunit beta 1): involved in, NAS PMID:22081144
- Bcl10 (B cell leukemia/lymphoma 10): involved in, ISS; IBA; IEA; ISO
- Syk (spleen tyrosine kinase): involved in, ISS; IBA
- Igkc (immunoglobulin kappa constant): involved in, ISO
- Ctsh (cathepsin H): involved in, IBA; IEA
- Tnfrsf11a (tumor necrosis factor receptor superfamily, member 11a, NFKB activator): involved in, IEA; ISO
- Nfkbiz (nuclear factor of kappa light polypeptide gene enhancer in B cells inhibitor, zeta): involved in, IDA PMID:17367755
- Txk (TXK tyrosine kinase): involved in, IMP PMID:10213685; IBA
- Ighm (immunoglobulin heavy constant mu): involved in, ISO
- Gpr183 (G protein-coupled receptor 183): involved in, IMP PMID:23502855; IMP PMID:23682316
- Tnfrsf21 (tumor necrosis factor receptor superfamily, member 21): involved in, IMP PMID:11485735; IBA
- Ctss (cathepsin S): involved in, IEA
- Cd8a (CD8 subunit alpha): involved in, NAS PMID:22081144
- Nedd4 (neural precursor cell expressed, developmentally down-regulated 4): acts upstream of or within, IMP PMID:18931680

Genes annotated directly: involved in, IBA (46):
- Bmx (BMX non-receptor tyrosine kinase)
- Btk (Bruton agammaglobulinemia tyrosine kinase)
- Gm13271 (predicted gene 13271)
- Gm13275 (predicted gene 13275)
- Gm13276 (predicted gene 13276)
- Gm13283 (predicted gene 13283)
- Ifna1 (interferon alpha 1)
- Ifna11 (interferon alpha 11)
- Ifna12 (interferon alpha 12)
- Ifna13 (interferon alpha 13)
- Ifna14 (interferon alpha 14)
- Ifna15 (interferon alpha 15)
- Ifna16 (interferon alpha 16)
- Ifna2 (interferon alpha 2)
- Ifna4 (interferon alpha 4)
- Ifna5 (interferon alpha 5)
- Ifna6 (interferon alpha 6)
- Ifna7 (interferon alpha 7)
- Ifna9 (interferon alpha 9)
- Ifnab (interferon alpha B)
- Ifne (interferon epsilon)
- Ifnk (interferon kappa)
- Il18r1 (interleukin 18 receptor 1)
- Tec (tec protein tyrosine kinase)
- Trav12-1 (T cell receptor alpha variable 12-1)
- Trav12-2 (T cell receptor alpha variable 12-2)
- Trav12-3 (T cell receptor alpha variable 12-3)
- Trav15-1-dv6-1 (T cell receptor alpha variable 15-1-DV6-1)
- Trav17 (T cell receptor alpha variable 17)
- Trav6-1 (T cell receptor alpha variable 6-1)
- Trav6-2 (T cell receptor alpha variable 6-2)
- Trav6-5 (T cell receptor alpha variable 6-5)
- Trav6-7-dv9 (T cell receptor alpha variable 6-7-DV9)
- Trav6d-3 (T cell receptor alpha variable 6D-3)
- Trav6d-4 (T cell receptor alpha variable 6D-4)
- Trav6d-5 (T cell receptor alpha variable 6D-5)
- Trav6d-7 (T cell receptor alpha variable 6D-7)
- Trav6n-5 (T cell receptor alpha variable 6N-5)
- Trav6n-6 (T cell receptor alpha variable 6N-6)
- Trav6n-7 (T cell receptor alpha variable 6N-7)
- Trav9-1 (T cell receptor alpha variable 9-1)
- Trav9-2 (T cell receptor alpha variable 9-2)
- Trav9-4 (T cell receptor alpha variable 9-4)
- Trav9d-1 (T cell receptor alpha variable 9D-1)
- Trav9d-4 (T cell receptor alpha variable 9D-4)
- Trav9n-4 (T cell receptor alpha variable 9N-4)

Complexes and other annotated entities (2):
- CD8alpha-alpha complex: involved in, NAS PMID:22081144
- CD8alpha-beta complex: involved in, NAS PMID:22081144

Further genes annotated to more specific terms (265):
Adam17, AI182371, Aicda, Aire, Bach2, Batf, Bcl3, Bcl6, C1qa, C1qb, C1qc, C1ra, C1rb, C1s1, C1s2, C2, C3, C3ar1, C4a, C4b, C4bp, Card9, Ccr6, Cd19, Cd27,
Cd40, Cd40lg, Cd46, Cd70, Cd74, Cd81, Cfh, Cr1l, Cr2, Cracr2a, Crp, Csf2rb, Csf2rb2, Ctsc, Ebag9, Emp2, Entpd7, Ephb6, Ercc1, Exo1, Exosc3, Exosc6, Fas, Fcer1a, Fcer1g,
Fcer2a, Fcgr1, Fcgr2b, Fcgr3, Fcgr4, Fcmr, Fcrlb, Foxp3, Gadd45g, Gata3, Gfus, Gzmb, Gzmm, H2-DMa, Hc, Hmgb1, Hprt1, Hras, Hspd1, Icam1, Icosl, Igh-J, Igh-VJ558, Igh-VX24, Igha,
Ighd, Ighe, Ighg, Ighg1, Ighg2a, Ighg2b, Ighg2c, Ighg3, Ighv1-11, Ighv1-12, Ighv1-15, Ighv1-16, Ighv1-22, Ighv1-23, Ighv1-24, Ighv1-26, Ighv1-31, Ighv1-34, Ighv1-39, Ighv1-4, Ighv1-42, Ighv1-43, Ighv1-47, Ighv1-5, Ighv1-50,
Ighv1-53, Ighv1-54, Ighv1-55, Ighv1-56, Ighv1-58, Ighv1-61, Ighv1-62-3, Ighv1-63, Ighv1-64, Ighv1-66, Ighv1-67, Ighv1-7, Ighv1-72, Ighv1-75, Ighv1-76, Ighv1-77, Ighv1-78, Ighv1-80, Ighv1-81, Ighv1-82, Ighv1-84, Ighv1-85, Ighv10-1, Ighv10-3, Ighv11-1,
Ighv11-2, Ighv12-3, Ighv13-2, Ighv14-1, Ighv14-2, Ighv14-3, Ighv14-4, Ighv16-1, Ighv2-2, Ighv2-3, Ighv2-4, Ighv2-5, Ighv2-6, Ighv2-6-8, Ighv2-7, Ighv2-9, Ighv2-9-1, Ighv3-1, Ighv3-3, Ighv3-4, Ighv3-5, Ighv3-6, Ighv3-8, Ighv4-1, Ighv5-12,
Ighv5-12-4, Ighv5-16, Ighv5-17, Ighv5-4, Ighv5-6, Ighv5-9, Ighv6-3, Ighv6-4, Ighv6-5, Ighv6-6, Ighv6-7, Ighv8-11, Ighv8-12, Ighv8-13, Ighv8-2, Ighv8-4, Ighv8-5, Ighv8-6, Ighv8-8, Ighv8-9, Ighv9-1, Ighv9-2, Ighv9-3, Ighv9-4, Iglc1,
Iglc2, Iglc3, Igll1, Il10, Il12a, Il12b, Il12rb1, Il12rb2, Il13ra2, Il17ra, Il18, Il18bp, Il2rb, Il4, Il4ra, Il6, Il6ra, Il9, Il9r, Inpp5d, Irf4, Irf7, Jag1, Jak2, Kdm5d,
Klhl6, Lef1, Lig4, Ly9, Lyst, Mad2l2, Mef2c, Mlh1, Msh2, Msh6, Mtor, Myd88, Myo1g, Nbn, Nfkb2, Notch1, Otud5, Pcyt1a, Phb1, Pirb, Prdm16, Prf1, Prkcd, Rab27a, Raet1e,
Relb, Rftn1, Rnf168, Rnf8, Rora, Rorc, Sanbr, Sema4a, Serpinb9, Serpinb9b, Shld1, Shld2, Shld3, Slamf6, Slfn2, Snap23, Spag6l, Spn, Stat3, Stat4, Stat6, Stx11, Stxbp2, Swap70, Tbx21,
Tcirg1, Tgfb1, Tmem98, Tnfsf13, Traf3ip2, Traf6, Treml4, Unc13d, Ung, Vamp8, Vegfa, Xrcc4, Zbtb46, Zp3, Zp3r

Identifier: GO:0002250
Synonyms: acquired immune response; immune memory response
Parent terms: is a immune response
Child terms with annotated genes: adaptive immune response based on somatic recombination of immune receptors built from immunoglobulin superfamily domains (273); adaptive immune memory response (4); primary adaptive immune response (2)
